# hsa-miR-663a

Organism: Homo sapiens
Source: DIANA-TarBase v9

Genes raised by the microRNA, by Other, Western Blot (1):
CDK1

Targets supported by HITS-CLIP (1):
ASPH

Targets supported by Luciferase Reporter Assay, Western Blot, qPCR (1):
- HSPG2 (heparan sulfate proteoglycan 2)

Targets supported by PAR-CLIP (9):
- AGO1 (argonaute RISC component 1)
- ATL1 (atlastin GTPase 1)
- CAPZA2 (capping actin protein of muscle Z-line subunit alpha 2)
- CCND1 (cyclin D1)
- KDELR1 (KDEL endoplasmic reticulum protein retention receptor 1)
- SASH1 (SAM and SH3 domain containing 1)
- SESN2 (sestrin 2)
- UPF2 (UPF2 regulator of nonsense mediated mRNA decay)
- ZNF703 (zinc finger protein 703)
